Organism: Canis lupus familiaris
Source: Gene Ontology annotations
Aspect: molecular function
Evidence codes: IEA electronic annotation

Genes annotated directly: enables, IEA (12):
A0A8I3NXE5, PRDX3, A0A8I3NHE7, A0A8I3PI24, PRDX4, PRDX2, A0A8I3NJR8, A0A8I3NP28, A0A8I3N0Y4, A0A8I3S5X5, PRDX1, PRDX5

GO term: thioredoxin-dependent peroxiredoxin activity
Catalysis of the reaction: [thioredoxin]-dithiol + a hydroperoxide = [thioredoxin]-disulfide + an alcohol + H2O.
Identifier: GO:0140824
Parent terms: is a peroxiredoxin activity
Child terms with annotated genes: thioredoxin peroxidase activity (12)
